Gene set: Lung v1-L1-Plasmacytoid Dendritic
Species: Homo sapiens
Database: Enrichr library Azimuth 2023
Set type: marker genes of a cell type
Resource: https://azimuth.hubmapconsortium.org/

Genes (9):
GZMB IL3RA IRF4 IRF7 NPC2 PLD4 PTPRE SEC61B TYROBP
